Organism: Homo sapiens
Source: miEAA, miRWalk GO mature

microRNAs (92):
- hsa-miR-423-5p
- hsa-let-7d-5p
- hsa-miR-484
- hsa-miR-454-3p
- hsa-miR-802
- hsa-miR-598-3p
- hsa-miR-151a-3p
- hsa-miR-103a-3p
- hsa-miR-125a-5p
- hsa-miR-15b-5p
- hsa-miR-195-5p
- hsa-miR-30d-5p
- hsa-miR-23b-3p
- hsa-miR-877-5p
- hsa-miR-605-5p
- hsa-miR-1229-3p
- hsa-miR-15a-5p
- hsa-miR-92b-3p
- hsa-miR-25-3p
- hsa-miR-34a-5p
- hsa-miR-769-3p
- hsa-miR-421
- hsa-miR-21-5p
- hsa-miR-326
- hsa-miR-93-5p
- hsa-miR-375-3p
- hsa-miR-215-5p
- hsa-miR-378a-3p
- hsa-miR-425-5p
- hsa-miR-17-5p
- hsa-miR-98-5p
- hsa-miR-196a-5p
- hsa-miR-10a-3p
- hsa-miR-744-5p
- hsa-miR-128-3p
- hsa-miR-7-5p
- hsa-miR-671-3p
- hsa-miR-625-5p
- hsa-miR-193b-3p
- hsa-miR-34b-5p
- hsa-let-7b-5p
- hsa-miR-150-5p
- hsa-miR-380-5p
- hsa-miR-199a-3p
- hsa-miR-124-3p
- hsa-miR-10a-5p
- hsa-miR-99a-5p
- hsa-miR-93-3p
- hsa-miR-485-5p
- hsa-miR-1-3p
- hsa-miR-155-5p
- hsa-miR-125b-5p
- hsa-miR-192-5p
- hsa-miR-186-5p
- hsa-miR-132-3p
- hsa-miR-24-3p
- hsa-miR-18a-3p
- hsa-miR-19a-3p
- hsa-miR-34c-5p
- hsa-miR-1285-3p
- hsa-miR-212-3p
- hsa-miR-760
- hsa-miR-1260b
- hsa-miR-504-5p
- hsa-miR-27a-3p
- hsa-miR-296-5p
- hsa-miR-331-3p
- hsa-miR-30c-5p
- hsa-miR-335-5p
- hsa-miR-221-3p
- hsa-miR-10b-5p
- hsa-miR-149-5p
- hsa-miR-16-5p
- hsa-miR-708-5p
- hsa-miR-608
- hsa-miR-425-3p
- hsa-miR-339-5p
- hsa-miR-26b-5p
- hsa-miR-222-3p
- hsa-miR-214-3p
- hsa-miR-122-5p
- hsa-let-7e-5p
- hsa-miR-324-5p
- hsa-miR-199a-5p
- hsa-miR-296-3p
- hsa-miR-320a-3p
- hsa-miR-612
- hsa-miR-92a-3p
- hsa-miR-345-5p
- hsa-miR-615-3p
- hsa-miR-148b-3p
- hsa-miR-342-5p

microRNA set: GO0008104 protein localization
